nephric duct morphogenesis
Homo sapiens, Gene Ontology annotations

The process in which the anatomical structures of the nephric duct are generated and organized. A nephric duct is a tube that drains a primitive kidney.

Identifier: GO:0072178
Parent terms: is a epithelial tube morphogenesis; part of nephric duct development
Child terms with annotated genes: nephric duct elongation (1); nephric duct formation (3); mesonephric duct morphogenesis (2)
Aspect: biological process
Evidence codes: IEA electronic annotation; ISS sequence or structural similarity

Genes annotated directly (2):
- GATA3 (GATA binding protein 3): involved in, ISS; IEA
- LHX1 (LIM homeobox 1): involved in, ISS; IEA

Further genes annotated to more specific terms (4):
- BMP4 (bone morphogenetic protein 4)
- PAX2 (paired box 2)
- OSR1 (odd-skipped related transcription factor 1)
- GPC3 (glypican 3)
